# HOXC9 (homeobox C9)

Organism: Homo sapiens
Source: ChEA3 tissue library, urinary
Content: genes co-expressed with the factor in samples of this tissue

Co-expressed genes (300):
HOXC8, HOXC6, RP11-261B23.2, BGLAP, HOXC5, HOXD9, RP11-213G2.5, PRRT2, TRPM5, RP11-579O24.1, CDH24, SHISA8, AKAP8L, UBALD1, RP11-631M6.2, B4GALNT4, ARHGAP33, SCX, ELOBP4, HOXB5, MXD3, C20orf96, UPF3B, HOXA4, CCDC154,
PABPN1, LUC7L3, MIB2, MMP23B, COL9A2, AGER, MRPS21P7, THOC6, CTC-563A5.4, REC8, RPS26P11, H2BW2, HOXA5, MTATP6P27, C1QTNF4, ATXN7L2, COL13A1, GNB3, RBM25, NOVA1, PTOV1, EGFL8, SHD, ZSCAN1, RTF1,
RRP7BP, RP13-395E19.4, HOXA2, PCBP4, SCNN1D, DMPK, CDK11A, HOXD10, CES5AP1, C1QTNF12, MAGED4B, RPS15AP6, FGF17, CDK11B, IZUMO4, GAPDHP66, OR51A7, UPF3AP3, FBN3, ADM5, DYNC2I1, AL513523.1, AL513523.2, RP11-261B23.1, RP5-867C24.1,
OR6V1, TTF1, ATAT1, CLASRP, DMRT3, PLA2G4B, PLPPR3, SRRT, NKAIN3, AC004019.10, HMGN1P15, COL9A1, TRDN, CHRNA7, USP42, SSBP4, PRSS50, ELAVL4, HOXD4, PAX2, FTH1P6, RP11-129O7.2, CTD-2521M24.13, AC139712.2, HOXC4,
HEXD, SOBP, LAG3, UPF3A, POU5F1P6, GABBR1, SEPTIN6, BRSK1, OR52R1, HOXA3, SAMD11, RP11-139K1.2, RP11-33E24.3, MAP2K7, MEF2B, ARGLU1, NPIPP1, COL11A2, PIANP, SMARCD3, KCNN1, EVL, LRRIQ1, RP11-1084A12.1, WASH3P,
SIX5, TAF3, PTMS, ANKRD11, SMARCA4, CYCSP28, COL2A1, CTD-3236F5.1, MEIS3, UBE2I, CITED1, FAM133B, FO538757.1, CFAP251, CDK3, LUC7L, SOCS5P2, CCDC74B, WBP4, ECEL1, IP6K2, RP1-34B20.19, RPS27P25, ARID4B, NUP58P1,
ZMAT4, IQCN, MATCAP1, GPR173, HOXB6, CHTF18, ZNF821, EYA1, MPHOSPH8, CH17-5A7.1, DISP3, NPAS4, UPF2, ANO8, RP13-685P2.8, KMT5C, UNCX, RP11-231C14.4, MSI1, RP11-445N18.3, IL11RA, TCF25, PCED1A, PNKP, MEIS2,
NSUN5P2, RTL5, ULK1, PNN, FGF23, ADGRL1, AC005776.1, LYPD1, PDCD7, DPYSL4, RPS26P43, MDK, DLG4, RBP1, HOXC10, AC009336.19, PNISR, CHD7, CEACAM19, NLGN2, CDH15, GDNF, AP4M1, RP3-453I5.2, RP11-2H8.4,
FAM156B, ACIN1, ATG4B, UNK, MFAP1P1, LPAR2, PI4KAP2, WHRN, RP11-248J23.5, RP9, CNTFR, BRICD5, RHPN1, CENPT, CTD-2525I3.8, ZRSR2P1, C2CD4C, SRF, MEX3A, SHC2, TCEAL5, SPSB3, CEP164, ROR2, EBF4,
TTC28, TNFRSF25, SPACA6, CACNB1, PLEKHG4B, CYP27C1, NR2F1, RBBP6, RAD9A, CTC-281F24.5, GIGYF1, TSPOAP1, SLC22A17, FOSL1P1, RP11-831F12.3, BCL7A, PAGR1, SSBP3, RP13-608F4.5, MPP3, GGA1, SLIT1, YJEFN3, CCDC34, RP11-1212A22.4,
PLEKHG2, ST8SIA2, VN1R1, CCDC136, DXO, PHF14, SNRNP70, TGIF2, MAMSTR, HSD11B1L, CTD-2583A14.11, ABCC8, MNS1, LY6H, IGDCC3, RP11-524C21.1, CDK10, ADAMTS10, STAC3, AC138645.2, HSP90AB4P, CRTC1, SELENOV, PAICSP3, LCAT,
RP11-697E2.9, ADAMTS13, HOXD11, DTX3, AC079781.8, NNAT, KLF15, NPIPA5, CEP131, YJU2B, PPP2R3B, DNM1, UBXN11, DENND6B, NAB2, ENDOV, ZC3H13, RPL21P44, WASH2P, SIX2, ACAP3, AC083822.2, RAB34, OSGEP, C1orf35
